Organism: Homo sapiens
Source: Probes & Drugs

Targets (9):
- AMPC: biochemical pActivity 4.05
- FBXO3 (F-box protein 3): biochemical pActivity 4.7
- L3MBTL1 (L3MBTL histone methyl-lysine binding protein 1): biochemical pActivity 5.05
- NPC1 (NPC intracellular cholesterol transporter 1): biochemical pActivity 5.45
- PHKA2 (phosphorylase kinase regulatory subunit alpha 2): biochemical pActivity 4.55
- PKM (pyruvate kinase M1/2): biochemical pActivity 4.7
- RAB9A (RAB9A, member RAS oncogene family): biochemical pActivity 5.95
- SMN1 (survival of motor neuron 1, telomeric): biochemical pActivity 5.55
- TP53 (tumor protein p53): biochemical pActivity 4.95

Compound: PD236914
